Organism: Sus scrofa
Source: Gene Ontology annotations
Aspect: molecular function
Evidence codes: IEA electronic annotation

Genes annotated directly (1):
- SIRT3 (sirtuin 3): enables, IEA

GO term: NAD-dependent protein lysine delactylase activity
Catalysis of the reaction: H2O + N6-lactoyl-L-lysyl-[protein] + NAD = L-lysyl-[protein] + nicotinamide +2''-O-lactoyl-ADP-D-ribose, transfering a lactoyl group attached to a lysine residue in a protein to NAD.
Identifier: GO:0141208
Parent terms: is a NAD-dependent protein lysine deacetylase activity
